Organism: Homo sapiens
Source: Enrichr library GO Cellular Component 2026
Set type: genes annotated to a Gene Ontology cellular component
Resource: http://www.geneontology.org/

Genes (80):
VTI1B, TMED6, HLA-DQB2, SEC24D, HLA-C, ERGIC2, HLA-E, HLA-DRA, IER3IP1, LMAN2, DDHD2, SEC22B, ERGIC3, CNIH4, F5, GOSR2, SEC31A, STX5, SAR1B, HLA-F, SEC24C, SLC30A5, HLA-DQA1, HLA-DPA1, CTSC,
SEC24A, CNIH3, CD74, HLA-B, TEX261, SEC24B, COL7A1, TMED1, MCFD2, HLA-G, TMED7, HLA-DRB5, CNIH1, CTSZ, FOLR1, SEC16A, LMAN1L, TGFA, HLA-DRB1, SEC13, USO1, HLA-DQA2, SEC23IP, LMAN2L, SURF4,
GOLGA2, TMED2, YIF1B, TMED10, HLA-A, HLA-DQB1, AREG, ERGIC1, CD59, YIF1A, SEC16B, TMED5, KLHL12, VTI1A, HFE, STX17, TMED9, B2M, TMED4, GRIA1, HLA-DRB4, HLA-DRB3, HLA-DPB1, ECPAS, LMAN1,
SERPINA1, SEC23A, TMED3, F8, CNIH2

Gene set: COPII-coated ER to Golgi Transport Vesicle (GO:0030134)
